Organism: Caenorhabditis elegans
Source: WormBase anatomy annotations

Genes expressed here (10):
- ceh-21 (Homeobox protein ceh-21): WBPaper00040986
- egl-18 (Putative transcription factor egl-18): WBPaper00004833
- elt-6 (Transcription factor elt-6): WBPaper00004833
- hcp-3 (Histone H3-like centromeric protein hcp-3): uncertain, WBPaper00005281
- hlh-3 (Helix-loop-helix protein 3): WBPaper00040986
- mab-5 (Homeobox protein mab-5): WBPaper00001639
- nhr-2 (Nuclear hormone receptor family member nhr-2): uncertain, WBPaper00002779
- pal-1 (Homeobox protein pal-1): WBPaper00040986; WBPaper00004499 | enriched, WBPaper00061340
- R144.3 (C2H2-type domain-containing protein): WBPaper00040986
- ten-1 (EGF-like domain-containing protein;Teneurin-1;Tox-GHH domain-containing protein): WBPaper00025239

Genes expressed here: enriched, WBPaper00061340 (297):
F36H5.13, gpch-1, cutl-9, plr-1, F26A1.4, hil-3, eif-2Bbeta, sup-35, met-2, tcl-2, tebp-2, erg-28, bed-2, hcp-4, Y9D1A.1, spig-12, ndg-4, lin-53, tlp-1, pxf-1, cutl-25, cytb-5.1, F22E5.7, K02F3.2, F36H5.8,
wdr-5.3, fbxb-99, F53E4.1, F26A1.8, T24E12.1, Y52B11A.11, F40G9.14, sre-36, swsn-4, rgs-10, spr-5, F58H1.5, F40G9.15, cwn-1, zen-4, erd-2.1, F59C12.4, imp-2, F41H10.1, hlh-2, nhr-64, cyb-1, fat-4, C34B2.4, K02E2.11,
T10C6.7, lin-26, sago-1, VY10G11R.1, npp-4, Y113G7B.15, F15A4.10, T22C8.4, vab-7, Y37A1A.4, ctf-18, his-72, toe-2, knl-2, npp-3, snrp-40.1, sex-1, txbp-3, F46F5.16, F53B3.5, T27A1.2, vab-23, ekl-7, lin-12, rib-2,
Y11D7A.19, math-28, F26A1.7, pkc-3, F47E1.4, T13H5.8, ced-2, F36H5.4, let-19, utx-1, ham-1, vab-8, Y92H12BR.3, Y97E10AR.4, tgn-38, nrde-4, mdf-1, Y75B8A.18, dog-1, athp-1, set-15, his-32, T28B8.1, mom-2, T28D9.1,
B0281.5, try-5, plag-15, inx-3, thum-1, R09F10.8, pkn-1, lrch-1, pole-2, ZK1053.4, vab-2, ret-1, C39B5.2, zeel-1, Y39C12A.9, skr-9, vps-15, F55C7.2, flh-3, F02C12.1, erp-44.2, F36H5.10, R11A5.3, col-111, crb-1,
hil-2, F40G9.6, F57G12.1, pqn-39, cutl-29, M01E5.4, acox-1.3, gpn-1, mboa-3, T28C12.6, his-24, T23F2.5, aph-1, aspm-1, F07F6.8, Y46H3C.5, gpa-15, bath-9, mig-14, trap-2, afd-1, gpa-16, R12E2.13, F44F1.6, lin-40,
aagr-3, sqv-6, glit-1, F23C8.3, rab-11.2, F31A3.5, R05D3.12, uad-2, sto-1, efl-3, fbxb-98, kbp-4, spgt-1, lin-44, K11H12.6, elof-1, F40G9.5, rbm-3.1, zyg-9, npp-15, ppw-1, Y51H4A.1, fah-1, apr-1, smrn-1,
bath-10, nhr-25, hmg-1.1, die-1, vang-1, gbas-1, ptl-1, F31D5.6, psf-2, C44B9.3, fbxb-56, vms-1, fbxc-39, somi-1, lag-1, Y82E9BR.17, W05H12.2, K01A2.5, arp-11, enee-1, citk-2, pes-5, ZC373.5, R119.5, cyb-3,
let-607, Y87G2A.1, T24C4.2, cec-3, Y65A5A.1, sup-26, rbm-3.2, stt-3, sqv-5, eftu-2, tag-325, fbxb-101, T05C1.5, fbxc-28, F39F10.3, unc-84, prdx-2, F26F2.5, tsct-2, Y51H7C.15, T03F1.6, hrpa-1, F39F10.4, gegf-1, zip-9,
ccdc-12, F29G9.1, lir-1, lsm-6, sas-5, laat-1, igcm-3, rad-51, F42H10.2, Y37E11B.2, glp-1, hmr-1, aipl-1, rei-1, F36G3.2, W02A2.9, xnp-1, fbxc-36, pdi-2, inx-2, rig-1, ceh-43, mig-22, ham-2, C01G6.3,
algn-2, ZK512.1, abhd-14, klp-19, cec-5, dhs-27, bath-31, C47A4.1, F40H3.6, T09B4.6, Y75B8A.10, F26G5.1, fbxb-9, hpl-1, mel-28, dnc-4, let-418, T05H4.11, set-26, C09F9.2, K05C4.9, C38D4.7, F53B1.8, C01A2.1, Y82E9BR.1,
his-64, Y106G6H.14, F10E9.7, fbxc-25, swt-4, enu-3.2, his-60, wrb-1, his-63, arrd-14, cec-1, htz-1, F42A10.6, F36H5.17, Y46G5A.7, dna-2, tsp-9, scc-3, brd-1, ced-8, hcp-6, fbxc-40

Structure: ABprpppppp
embryonic cell
Identifier: WBbt:0006430
Parent terms: is a embryonic cell
